MEP1A (Homo sapiens): relations recorded in curated interaction databases

MEP1A interacts with AGT (HPRD) [PMID 11278902]; CCK (HPRD) [PMID 11278902]; CDX2 (IntAct) [PMID 22326557]; FN1 (BioGRID/HPRD) [PMID 8063866]; GCG (HPRD) [PMID 7340337]; GNRH1 (BioGRID/HPRD) [PMID 11278902]; GRP (HPRD) [PMID 11278902]; KNG1 (BioGRID/HPRD) [PMID 11278902]; LAMA1 (BioGRID/HPRD) [PMID 10620696]; LAMA5 (BioGRID/HPRD) [PMID 10620696]; MEP1B (HPRD) [PMID 8760356]; MMP9 (IntAct) [PMID 23123160]; NPY (BioGRID) [PMID 11278902]; NTS (BioGRID/HPRD) [PMID 11278902]; PLG (HPRD) [PMID 12189145]; POMC (HPRD) [PMID 11278902]; PTH (BioGRID/HPRD) [PMID 11278902]; SCT (HPRD) [PMID 11278902]; SRRM2 (BioGRID) [PMID 16159877]; TAC1 (HPRD) [PMID 11278902]; VIP (BioGRID) [PMID 11278902].
MEP1A is in a complex with MEP1B (CORUM) [PMID 8262185].